BRAF
Homo sapiens, Harmonizome dataset PhosphoSitePlus Substrates of Kinases

B-Raf proto-oncogene, serine/threonine kinase. This gene encodes a protein belonging to the raf/mil family of serine/threonine protein kinases. This protein plays a role in regulating the MAP kinase/ERKs signaling pathway, which affects cell division, differentiation, and secretion. Mutations in this gene are associated with cardiofaciocutaneous syndrome, a disease characterized by heart defects, mental retardation and a distinctive facial appearance. Mutations in this gene have also been associated with various cancers, including non-Hodgkin lymphoma, colorectal cancer, malignant melanoma, thyroid carcinoma, non-small cell lung carcinoma, and adenocarcinoma of lung. A pseudogene, which is located on chromosome X, has been identified for this gene. [provided by RefSeq, Jul 2008] (NCBI Entrez Gene Database, 673)

Link: http://www.ncbi.nlm.nih.gov/gene/673
Set type: kinase
Association: substrate-kinase associations from low-throughput or high-throughput phosphoproteomics data
Measurement: association by data aggregation

Genes (7):
BAD, BRAF, EEF1A1, EEF1A2, MAP2K1, MAP2K2, TTK
